Set: RRM2
Species: Homo sapiens
Database: Harmonizome dataset MSigDB Cancer Gene Co-expression Modules
Description: ribonucleotide reductase M2. This gene encodes one of two non-identical subunits for ribonucleotide reductase. This reductase catalyzes the formation of deoxyribonucleotides from ribonucleotides. Synthesis of the encoded protein (M2) is regulated in a cell-cycle dependent fashion. Transcription from this gene can initiate from alternative promoters, which results in two isoforms that differ in the lengths of their N-termini. Related pseudogenes have been identified on chromosomes 1 and X. [provided by RefSeq, Sep 2009] (NCBI Entrez Gene Database, 6241)
Link: http://www.broadinstitute.org/gsea/msigdb/cards/GNF2_RRM2
Set type: co-expressed gene
Association: gene-gene associations by co-expression of genes across collections of microarray samples
Measurement: gene expression by microarray or RNA-seq

Genes (40):
ASPM, AURKA, AURKB, BIRC5, BUB1, BUB1B, CCNA2, CCNB2, CDC20, CDCA8, CDK1, CENPE, CENPF, CENPM, DLGAP5, ESPL1, FOXM1, GMNN, H2AX, HMMR, KIF11, KIF18B, LMNB1, MCM2, MCM3,
MCM4, MCM6, MELK, MKI67, NDC80, NUSAP1, PCNA, PLK1, RRM1, RRM2, SMC1A, TOP2A, TYMS, UBE2C, ZWINT
